Organism: Homo sapiens
Source: Harmonizome dataset DisGeNET Gene-Disease Associations
Set type: disease
Association: gene-disease associations curated from genetic association studies
Measurement: genetic association by data aggregation from genome-wide association and other genetic association studies

Genes (8):
- EMD (emerin)
- IL6 (interleukin 6)
- KRT7 (keratin 7)
- MTOR (mechanistic target of rapamycin kinase)
- NPY (neuropeptide Y)
- PAEP (progestagen associated endometrial protein)
- SCLY (selenocysteine lyase)
- TAL1 (TAL bHLH transcription factor 1, erythroid differentiation factor)

Gene list: Mild Depression
Link: https://www.disgenet.org/browser/0/1/0/C0588006
